# die-1 (C2H2-type domain-containing protein)

Organism: Caenorhabditis elegans
Source: TransmiR v3, literature

Activated microRNAs (2):
- cel-mir-81: PMID 18794350
- cel-lsy-6: PMID 15306811
